Gene set: PMC2837270__F8
Species: Homo sapiens
Database: Harmonizome dataset PFOCR Pathway Figure Associations 2023
Description: Seoul virus suppresses NFKB-mediated inflammatory responses of antigen presenting cells from Norway rats (Pathway Figure Optical Character Recognition, )
Study: PMC2837270
Link: https://pfocr.wikipathways.org/figures/PMC2837270__F8.html
Set type: pathway

Genes (16):
CFLAR, IRF1, TNFRSF1B, CSF3, TLR1, IFNA1, FASLG, CASP8, IRAK2, MYD88, NFKB2, LTA, IKBKE, CD40, TNFSF10, CCL2
